regulation of proteasomal ubiquitin-dependent protein catabolic process (GO:0032434)
Caenorhabditis elegans, WormEnrichr library Coexpression Predicted GO Biological Process 2018

Set type: genes predicted for the term from their co-expression with genes already linked to it

Genes (54):
- act-2 (Actin-2)
- air-1 (Aurora kinase)
- bath-41 (BTB and MATH domain-containing protein 41)
- bath-42 (BTB and MATH domain-containing protein 42)
- cdk-1 (Cyclin-dependent kinase 1)
- cdl-1 (Histone RNA hairpin-binding protein)
- cpna-3 (VWFA domain-containing protein)
- cyb-1 (G2/mitotic-specific cyclin-B1)
- cyb-2.2 (Cyclin N-terminal domain-containing protein)
- cyy-1 (Cyclin-Y)
- dscc-1 (Sister chromatid cohesion protein DCC1)
- dvc-1 (DNA-dependent metalloprotease dvc-1)
- fem-3 (Sex-determination protein fem-3)
- fsn-1 (F-box/SPRY domain-containing protein 1)
- fzy-1 (WD repeat-containing protein fzy-1)
- gld-3 (Defective in germ line development protein 3)
- hel-1 (Spliceosome RNA helicase DDX39B homolog)
- inx-22 (Innexin)
- lag-1 (Suppressor of hairless protein homolog)
- lin-53 (putative histone-binding protein lin-53)
- lin-54 (CRC domain-containing protein;Protein lin-54)
- mcm-7 (DNA replication licensing factor MCM7)
- meg-2 (Protein meg-2)
- mei-1 (Meiotic spindle formation protein mei-1)
- mel-26 (Protein maternal effect lethal 26;Protein roadkill)
- mex-6 (Zinc finger protein mex-6)
- mig-32 (Polycomb group RING finger protein 3 homolog mig-32)
- mrg-1 (Mortality factor related protein 1)
- mvb-12 (Multivesicular body subunit 12A)
- nasp-2 (Tetratricopeptide SHNi-TPR domain-containing protein)
- nfyc-1 (Nuclear transcription factor Y subunit nfyc-1)
- npp-18 (Nucleoporin SEH1)
- npp-19 (Nucleoporin NUP35)
- nyn-2 (Zc3h12a-like Ribonuclease NYN domain-containing protein)
- pap-1 (Poly(A) polymerase)
- pcn-1 (Proliferating cell nuclear antigen)
- pen-2 (Gamma-secretase subunit pen-2)
- pig-1 (Maternal embryonic leucine zipper kinase)
- pigv-1 (GPI mannosyltransferase pigv-1)
- plk-1 (Serine/threonine-protein kinase plk-1)
- pmlr-1 (FHA domain-containing protein)
- pos-1 (RNA-binding protein pos-1)
- puf-6 (Pumilio domain-containing protein 6)
- rad-51 (DNA repair protein RAD51 homolog)
- ran-1 (GTP-binding nuclear protein ran-1)
- rfc-3 (Replication factor C subunit 3)
- spn-4 (RRM domain-containing protein)
- sur-6 (Serine/threonine-protein phosphatase 2A regulatory subunit sur-6)
- tbg-1 (Tubulin gamma chain)
- tbp-1 (TATA-box-binding protein)
- tdpt-1 (5'-tyrosyl-DNA phosphodiesterase)
- tsp-12 (Tetraspanin-12)
- wdr-5.1 (WD repeat-containing protein wdr-5.1)
- zen-4 (Kinesin-like protein)
